Organism: Homo sapiens
Source: Gene Ontology annotations
Aspect: biological process
Evidence codes: IMP mutant phenotype; ISS sequence or structural similarity

Genes annotated directly (3):
- ABCB11 (ATP binding cassette subfamily B member 11): involved in, IMP PMID:18245269; ISS
- ABCC2 (ATP binding cassette subfamily C member 2): involved in, IMP PMID:18245269
- ABCA3 (ATP binding cassette subfamily A member 3): involved in, IMP PMID:26903515

Further genes annotated to more specific terms (13):
- ATP7B (ATPase copper transporting beta)
- SLC47A2 (solute carrier family 47 member 2)
- ABCG2 (ATP binding cassette subfamily G member 2 (JR blood group))
- ABCB1 (ATP binding cassette subfamily B member 1)
- ABCC5 (ATP binding cassette subfamily C member 5)
- RALBP1 (ralA binding protein 1)
- PDZK1 (PDZ domain containing 1)
- SLC67A1 (solute carrier family 67 member 1)
- ABCG1 (ATP binding cassette subfamily G member 1)
- OSCP1 (organic solute carrier partner 1)
- SLC47A1 (solute carrier family 47 member 1)
- SLC15A2 (solute carrier family 15 member 2)
- SLC17A3 (solute carrier family 17 member 3)

GO term: xenobiotic export from cell
The directed movement of a xenobiotic from a cell, into the extracellular region. A xenobiotic is a compound foreign to the organism exposed to it. It may be synthesized by another organism (like ampicilin) or it can be a synthetic chemical.
Identifier: GO:0046618
Parent terms: is a xenobiotic transport; is a transmembrane transport; is a export from cell
Child terms with annotated genes: xenobiotic detoxification by transmembrane export across the plasma membrane (13)
